Organism: Homo sapiens
Source: Harmonizome dataset COMPARTMENTS Curated Protein Localization Evidence Scores
Set type: cellular component
Association: protein-cellular component associations by integrating evidence from manual literature curation
Measurement: association by literature curation

Genes (30):
GJD2, GJB5, GJB4, GJA3, GJA4, GJA5, GJA8, PANX2, PANX3, MIP, GJD3, GJB2, GJB3, GJB1, GJC2, TJP1, GJC1, GJB6, DSC1, GJA1, SPECC1L, PANX1, GJD4, GJC3, GJA10,
GJB7, GJA9, DBN1, CALB2, SGSM3

Set: gap junction
A cell-cell junction that is composed of an array of small channels that permit small molecules to pass from one cell to another. At gap junctions, the membranes of two adjacent cells are separated by a uniform narrow gap of about 2-4 nm that is spanned by channel-forming proteins called connexins, which form hexagonal tubes called connexons. (Gene Ontology, GO_0005921)
